Organism: Homo sapiens
Source: miEAA, miRTarBase mature

microRNAs (1):
- hsa-miR-335-5p

microRNA set: FRMD1
